Organism: Mus musculus
Source: Alliance of Genome Resources disease annotations
Evidence codes: IEA electronic annotation

Associated genes (1):
- Aars2 (alanyl-tRNA synthetase 2, mitochondrial): implicated via orthology, IEA based on AARS2 (Hsa)

Disease: combined oxidative phosphorylation deficiency 8
A combined oxidative phosphorylation deficiency characterized by lethal infantile hypertrophic cardiomyopathy and in some cases subtle skeletal muscle and brain involvement that has material basis in homozygous or compound heterozygous mutation in the AARS2 gene on chromosome 6p21.1.
Identifier: DOID:0111479
Synonyms: COMBINED OXIDATIVE PHOSPHORYLATION DEFECT TYPE 8; COXPD8; fatal infantile mitochondrial cardiomyopathy; hypertrophic mitochondrial cardiomyopathy, fatal infantile
Parent terms: is a autosomal recessive disease; is a combined oxidative phosphorylation deficiency
